Organism: Mus musculus
Source: Mouse Genome Informatics, Mammalian Phenotype annotations of single-gene genotypes

Genes whose perturbation gives this phenotype (5):
- Crim1 (cysteine rich transmembrane BMP regulator 1): Crim1<Gt(KST264)Byg>/Crim1<Gt(KST264)Byg> PMID:17106887
- fh: fh/fh PMID:405279
- Fras1 (Fraser extracellular matrix complex subunit 1): Fras1<bl>/Fras1<bl> PMID:12766769
- Frem2 (Fras1 related extracellular matrix protein 2): Frem2<my-Ucl>/Frem2<my-Ucl> PMID:15838507
- Pdgfra (platelet derived growth factor receptor, alpha polypeptide): Pdgfra<tm2Sor>/Pdgfra<tm2Sor> PMID:9226440; Pdgfra<tm1Sor>/Pdgfra<tm1Sor> PMID:9226440; Pdgfra<tm1Sor>/Pdgfra<tm7Sor> PMID:11782318

Phenotype: fetal bleb
presence of subepidermal blister-like structures on the skin, often on the head, formed during embryonic development and usually filled with blood
Identifier: MP:0008856
Synonyms: foetal bleb
Parent terms: is a abnormal skin development
